Organism: Homo sapiens
Source: ChEA3, Enrichr query co-occurrence library
Content: the 300 genes that most often appear with the factor in gene lists submitted for enrichment analysis

Co-occurring genes (298):
EGR1, HOOK2, ZNF43, DLEC1, DDIT4, ZNF347, PXDN, FOS, AURKB, BHLHE40, PCDHB16, TXNIP, JUN, SMIM29, NCOA3, IFIT3, C3, ZNF91, DUSP12, ID1, ZNF415, VSIG2, TRAF3, HHAT, CXCL10,
ZNF160, ZNF528, AKAP12, PDPK1, CTDSP2, PTP4A3, KLF4, CPA4, HOOK1, ZNF85, CDKN1A, POPDC1, DUSP6, BTG2, ID3, CCND2, PHLDA1, ZNF737, ZNF83, TINAGL1, CCND1, PGF, SVIL, DPYSL2, THBS1,
MRTFA, SGK1, RHOB, CELSR1, ZNF610, ZNF611, ABCB1, GDF15, ZNF486, ITM2C, DDR2, MELTF, SORL1, SERPINB8, ZNF667, CCN2, FMO4, CADPS2, ZNF606, GADD45B, PLK2, ZNF813, MLF2, BMP4, MYC,
ZNF681, LGALS3BP, OSER1, JUNB, CCN1, MRPS7, FEM1C, CHAC1, POLR1G, BCL6, ZNF701, ZNF320, CCL2, IFIT2, CDK14, VCAN, NIBAN1, MRPS12, COL4A1, H1-2, ZNF329, ZNF682, LRIG1, PPP1R15A, JAG1,
FZD9, TSC22D3, CSTB, MXI1, ZNF677, PLPPR3, FAT1, MKNK2, FADS1, HFE, DKK1, GATA3, IFITM3, NDRG1, CHD6, EMP1, EFEMP1, ZNF426, NT5E, BTG1, KLF6, IFIT1, ZNF253, SLC7A11, CTSC,
PLOD2, PFKFB3, COL5A1, ABCA1, ZFP36, WSB1, PRKG1, ZNF626, ATF3, POLR1B, GADD45A, IRS2, VIM, ZSCAN18, FGFR1, IRF1, NEDD9, TGFBI, CMBL, COL18A1, LCOR, ZNF578, MAP1B, ZNF431, CXCR4,
PTGS1, CAV1, AHR, LGALSL, SLC40A1, NR4A2, LTBP1, TNS1, RGS2, GNPDA1, RSAD2, PIGU, SLC38A2, EFNA2, IRS1, PRNP, INSIG1, ID2, MEF2C, MEIS2, HECA, CACNA1A, TGFBR3, CXXC1, GBP4,
SOX4, ZNF331, NREP, ZNF135, IL15RA, GBP2, HSPB1, ACTB, ZFP30, SOX9, F2R, NEURL1, IL6R, DEPP1, SOCS3, SOCS2, KLF10, SYNE2, SLC7A5, ICAM1, GPX3, PDE4D, ZNF254, ZNF471, MCAM,
CYP21A2, FN1, MAFB, CLDN11, ERRFI1, CREB5, AXL, CITED2, EDN1, F2RL1, IER3, ZEB1, FBN2, ADRB2, SLC22A5, CNTN1, REXO2, PTPRU, MEIS1, ZBTB20, CRIM1, CYP1B1, TUBB6, ZNF493, ZNF439,
CLIC4, LIMA1, ENPP2, ATP8B1, ZNF793, SGK3, RGS18, CELF2, CD82, CNN3, GBP3, PLPP3, IER2, GJA1, MYO10, SELENOP, ALCAM, CEMIP2, ANXA1, ZNF93, NR4A1, PTP4A1, ATP1B1, STARD13, KLF2,
TAGLN, IGFBP3, COL1A1, ADAMTS1, FKBP5, AHNAK, SYNE3, SULF1, CTSS, MFAP2, ANXA3, CXCL2, TIMP3, CCL5, EGLN3, NFKBIA, GLRX, LGALS3, BASP1, ZNF429, ZNF430, CAPN2, RND3, LGALS13, SAMD9L,
MEST, ZFP28, CHD9, TNS3, STC2, CAVIN1, PIK3R1, ID4, GYPC, ZNF566, ZNF845, CEBPB, CHEK2, PDK4, MYH10, CCDC80, THBS2, TCF7L2, ABLIM1, ZNF585B, TP53INP1, FLNC, SULF2

Transcription factor: ZNF665 (zinc finger protein 665)
